Organism: Rattus norvegicus
Source: Rat Genome Database Pathway Ontology annotations
Evidence codes: ISO sequence orthology

Genes annotated directly: ISO from SMPDB (35):
Pomc Atp1b1 Atp1a3 Atp1b2 Adra1a Grin3a Drd1 Slc6a2 Atp1a2 Cyp2d4 Atp1a4 Chrna4 Scn1b Fxyd2 Atp1b4 Grin2a Slc6a4 Kcnd2 Cacna2d2 Chrnb2 Oprm1 Cacnb1 Slc6a3 Atp1b3 Cyp2c79
Scn10a Cacna1a Kcnip2 Atp1a1 Cyp2b3 Grin1 Cyp3a2 Pcsk2 Cyp2c6 Htr1a

Pathway: methadone pharmacodynamics pathway
The pathway of methadone-target interaction and of the biochemical or physiological responses to drug. Methadone binds the mu-opioid receptor of sensory neurons triggering downstream cascades that activate potassium channels while inactivating calcium channels. Genetic variations can cause differences in the response of the organism to the drug.
Identifier: PW:0001941
Parent terms: is a methadone drug pathway
